Organism: Danio rerio
Source: Gene Ontology annotations
Aspect: molecular function
Evidence codes: IBA biological aspect of ancestor; IEA electronic annotation; ISS sequence or structural similarity

Genes annotated directly (5):
- sdr42e1 (short chain dehydrogenase/reductase family 42E, member 1): enables, IEA; IBA
- cbr4 (carbonyl reductase 4): enables, IBA; IEA
- hsd3b1 (hydroxy-delta-5-steroid dehydrogenase, 3 beta- and steroid delta-isomerase 1): enables, IEA; IBA
- prxl2b (peroxiredoxin like 2B): enables, ISS
- sdr42e2 (short chain dehydrogenase/reductase family 42E, member 2): enables, IEA; IBA

Genes annotated directly: enables, IEA (28):
- cbr1l (carbonyl reductase 1-like)
- nsdhl (NAD(P) dependent 3-beta-hydroxysteroid dehydrogenase NSDHL)
- ldha (lactate dehydrogenase A4)
- spra (sepiapterin reductase a)
- grhprb (glyoxylate and hydroxypyruvate reductase b)
- phgdh (phosphoglycerate dehydrogenase)
- mdh1aa (malate dehydrogenase 1Aa, NAD (soluble))
- hmgcra (3-hydroxy-3-methylglutaryl-CoA reductase a)
- uevld (UEV and lactate/malate dehyrogenase domains)
- sord (sorbitol dehydrogenase)
- me2 (malic enzyme 2, NAD(+)-dependent, mitochondrial)
- ehhadh (enoyl-CoA hydratase and 3-hydroxyacyl CoA dehydrogenase)
- dhrs11b.2 (dehydrogenase/reductase 11b, tandem duplicate 2)
- idh3g (isocitrate dehydrogenase (NAD(+)) 3 non-catalytic subunit gamma)
- zgc:136493 (zgc:136493)
- ldhbb (lactate dehydrogenase Bb)
- ctbp1l (C-terminal binding protein 1-like)
- ctbp2l (C-terminal binding protein 2, like)
- dhrs11b.1 (dehydrogenase/reductase 11b, tandem duplicate 1)
- mdh1ab (malate dehydrogenase 1Ab, NAD (soluble))
- mdh1b (malate dehydrogenase 1B, NAD (soluble))
- ldhba (lactate dehydrogenase Ba)
- dcxr (dicarbonyl and L-xylulose reductase)
- gpd1l (glycerol-3-phosphate dehydrogenase 1 like)
- rdh8b (retinol dehydrogenase 8b)
- dhrs11a (dehydrogenase/reductase 11a)
- hmgcrb (3-hydroxy-3-methylglutaryl-CoA reductase b)
- ctbp2a (C-terminal binding protein 2a)

Genes annotated directly: enables, IBA (5):
dhrs7cb hpgd rdh10b rdh20 sdr16c5a

Further genes annotated to more specific terms (35):
- hsd17b12b (hydroxysteroid 17-beta dehydrogenase 12b)
- zgc:56622 (zgc:56622)
- rdh14b (retinol dehydrogenase 14b)
- zmp:0000001048 (zmp:0000001048)
- akr1a1b (aldo-keto reductase family 1, member A1b (aldehyde reductase))
- impdh2 (inosine monophosphate dehydrogenase 2)
- kcnab2b (potassium voltage-gated channel subfamily A regulatory beta subunit 2b)
- hsd17b3 (hydroxysteroid 17-beta dehydrogenase 3)
- hsd11b2 (hydroxysteroid 11-beta dehydrogenase 2)
- akr1a1a (aldo-keto reductase family 1, member A1a (aldehyde reductase))
- bdh2 (3-hydroxybutyrate dehydrogenase 2)
- pgd (phosphogluconate dehydrogenase)
- adh5l (alcohol dehydrogenase 5-like)
- hsd11b1la (hydroxysteroid 11-beta dehydrogenase 1 like a)
- rdh12 (retinol dehydrogenase 12)
- zgc:110366 (zgc:110366)
- hsd17b1 (hydroxysteroid 17-beta dehydrogenase 1)
- hsd17b12a (hydroxysteroid 17-beta dehydrogenase 12a)
- mcur1 (mitochondrial calcium uniporter regulator 1)
- h6pd (hexose-6-phosphate dehydrogenase/glucose 1-dehydrogenase)
- ldhd (lactate dehydrogenase D)
- si:dkey-73n8.3 (si:dkey-73n8.3)
- dhrs4 (dehydrogenase/reductase 4)
- cyp17a1 (cytochrome P450 family 17 subfamily A member 1)
- g6pd (glucose-6-phosphate dehydrogenase)
- kdsr (3-ketodihydrosphingosine reductase)
- si:dkey-94e7.2 (si:dkey-94e7.2)
- selenol (selenoprotein L)
- gfus.3 (GDP-L-fucose synthase, tandem duplicate 3)
- fasn (fatty acid synthase)
- rdh12l (retinol dehydrogenase 12, like)
- adh8b (alcohol dehydrogenase 8b)
- impdh1a (inosine monophosphate dehydrogenase 1a)
- impdh1b (inosine monophosphate dehydrogenase 1b)
- zgc:56585 (zgc:56585)

GO term: oxidoreductase activity, acting on the CH-OH group of donors, NAD or NADP as acceptor
Catalysis of an oxidation-reduction (redox) reaction in which a CH-OH group acts as a hydrogen or electron donor and reduces NAD+ or NADP.
Identifier: GO:0016616
Parent terms: is a oxidoreductase activity, acting on CH-OH group of donors
Child terms with annotated genes: (3S)-3-hydroxyacyl-CoA dehydrogenase (NAD+) activity (1); 3-hydroxybutyrate dehydrogenase activity (1); IMP dehydrogenase activity (3); UDP-glucose 6-dehydrogenase activity (1); 3-oxoacyl-[acyl-carrier-protein] reductase (NADPH) activity (2); glucose-6-phosphate dehydrogenase activity (2); hydroxymethylglutaryl-CoA reductase (NADPH) activity (2); isocitrate dehydrogenase [NAD(P)+] activity (1); malate dehydrogenase (decarboxylating) (NAD+) activity (1); malate dehydrogenase (decarboxylating) (NADP+) activity (1); phosphogluconate dehydrogenase (decarboxylating) activity (1); phosphoglycerate dehydrogenase activity (1); sepiapterin reductase (NADP+) activity (1); 15-hydroxyprostaglandin dehydrogenase (NAD+) activity (2); 4-oxoproline reductase activity (1); alcohol dehydrogenase [NAD(P)+] activity (19); L-malate dehydrogenase (NAD+) activity (3); steroid dehydrogenase activity, acting on the CH-OH group of donors, NAD or NADP as acceptor (13); prostaglandin F synthase activity (2); 15-hydroxyicosatetraenoate dehydrogenase activity (2); 3-dehydrosphinganine reductase activity (1); glycerol-3-phosphate dehydrogenase [NAD(P)+] activity (1); GDP-L-fucose synthase activity (1); S-(hydroxymethyl)glutathione dehydrogenase [NAD(P)+] activity (1); L-2-hydroxycarboxylate dehydrogenase (NAD+) activity (3); glyoxylate reductase activity (2); (2R)-2-hydroxyacid dehydrogenase (NAD+) activity (1); very-long-chain 3-oxoacyl-CoA reductase activity (2); S-nitrosoglutathione reductase (NADPH) activity (2)
